microRNA: hsa-miR-496
Species: Homo sapiens
Database: DIANA-TarBase v9

Targets supported by HITS-CLIP (158):
EPHA4, ZNF341, NHSL1, ANXA7, ANXA5, SMIM10L2B, LPIN2, HECTD2, MAP3K5, VPS13B, UBE2L3, PSD3, UBL7, ATM, PCSK2, HMGCS1, ATP6V0B, APPBP2, CUL3, TRPC4AP, DHX36, TP53BP1, KPNA3, SLC16A14, GPR22,
TMTC3, PSMG2, ZMYND8, BMI1, CNTN1, RTN3, EDIL3, SRPK1, POGZ, NEXMIF, SPPL3, DIS3L, KPNB1, SS18, UGGT1, NBEA, GPRC5B, HIPK2, NF1, DARS1, KLHL12, RETREG3, IGF2R, ZFYVE1, HNRNPH3,
BRD10, DTNA, PRKACB, SNAP91, ELOVL5, IFT80, KMT5B, CMPK1, MOB1A, EXT1, SLC9A6, ADCY8, GAPVD1, SMIM14, MOCS2, RETSAT, EDEM3, DST, PDK4, CELSR2, DYNC1I2, ENSG00000256500, THOC2, SPATS2, BLTP1,
TJP1, MAP2, CDK8, NDFIP2, ANKIB1, KIAA0586, TRIM59-IFT80, FOCAD, ARF4, STXBP3, DHX38, GANAB, ZC3H3, LGALS3, FAM117B, RABGAP1, CCSER2, ZNF280D, ETNK1, SEL1L3, CACNA1E, APC, QSER1, TRAPPC8, CLTC,
HIF1A, INTS7, PATZ1, AVL9, MAT2B, PPIG, ZDHHC13, SGSM1, PDE4B, QRICH1, XRCC6, CSMD3, URB1, ETFDH, ENSG00000285130, EYA3, USP32, SLC11A2, SPATS2L, KITLG, MATR3, ATL2, AMD1, ATN1, RBBP4,
VWF, MTMR2, GPBP1, TNPO1, ZNF292, SP1, DENND1A, UBR4, TAB2, DICER1, CEP350, GPT2, EML4, ATP6V0A1, STC1, UBA1, XPO4, PLK2, SCG2, HECTD4, SACM1L, ACTN2, ASH1L, ITPR2, EIF2S3,
NQO2, ANKRD12, CAPZA1, MTDH, TGFBR2, ITGB8, ELP1, MAP1B
